Organism: Homo sapiens
Source: ChEA3 tissue library, retina
Content: genes co-expressed with the factor in samples of this tissue

Co-expressed genes (300):
RP11-589M2.1, RP11-59E19.3, GAL, OR8X1P, RP11-348A7.1, RNY4P13, PASD1, RPL36AP55, LAMC3, FTH1P26, OR10B1P, PRR23A, DEFB106B, SLC20A1P2, CXorf51A, OR4C2P, RP11-314N2.2, H3C13, RP11-144G6.13, H3C8, SACK1A, H3C15, H3C14, RP11-196G18.1, RBM22P6,
OR8V1P, CLPTM1LP1, ENPP7, MAGEB6, H3C10, H1-1, TLX3, H4C14, ABCB11, USP17L13, H4C11, SP8, RP11-113D6.3, RP11-748H22.1, RP11-546B8.6, EVPLL, AC009784.4, TTC29, RP11-1057N3.2, OR4F1P, TRIM60P13, PPP4R3C, CYCSP41, GS1-466O4.3, PMM2P1,
H3C4, RP3-406C18.1, ECEL1P3, GS1-466O4.2, MTND3P1, MT4, NUTM2F, RP11-56P9.5, KB-288A10.17, H2AC13, H2BC9, DLX2, RP11-775A1.2, H2BC18, H2BC13, GU182357.6, AC092570.1, H2AC15, UBE2V1P8, MRGPRX3, H2AC21, MRGPRX4, OR4C6, CH17-38B12.4, HPDL,
RP11-313I2.5, CTB-159G17.4, PZP, PRR20C, H2AC19, CFAP95, ASS1P1, AC024162.2, AC060834.2, SPATA31E2P, ABCD1P2, HOXA10-HOXA9, MRPS35P3, RP11-583F24.4, RP11-81B23.1, CNTN2, SSU72L4, PPP1R26P5, CH507-9B2.2, REXO1L3P, PCSK9, PZP2P, H2BC15, AKAP8P1, AL031601.5,
OR2B4P, SOX17, REXO1L4P, RP11-822E23.5, AC068044.1, UBQLN3, MBD3L5, RP11-593P24.4, SALL4, RP11-313M3.1, PPP1R17, RP11-736N17.9, RP11-1053O12.1, REXO1L6P, IGKV1OR2-6, TPT1P12, BRK1P2, RP11-292I17.1, SRSF1P1, SLC38A4, EN2, ALPP, EEIG2, H2BC21, RP11-693I21.1,
AC016908.1, PAGE1, H4C9, SNRPGP19, FGF4, FOXN1, DNMT3L, RP11-470B22.1, GDA, PGBD4P4, RP5-1004I9.2, OSBPL5, RP11-554D14.1, H2AC7, IGHV1OR15-4, RP11-361C13.1, SRPK2P1, RP11-101E5.2, RP11-215I16.1, TRAV21, WBP1LP11, PRSS21, SEC14L4, GXYLT1P2, OR9G2P,
ABCC2, CTC-470E21.1, ALPI, WBP1LP12, OR4S1, AL022344.2, MISP, H2AC12, C11orf86, RP11-492I2.1, CT83, OR4K2, GPRIN2, MAGEA3, S100P, HOXA11, RP11-504E21.1, EPGN, MAGEB2, OOSP1P1, RP11-191A15.2, RAP2CP1, DUSP9, HBE1, MRPL35P1,
ART1, STS, FECHP1, HOXC11, OR52E5, EPPK1, RP11-475F14.1, GLP2R, IGHVII-78-1, BST2, GKN2, PSCA, RRM1, SLC12A3, RP1-276J11.2, SPINK6, HOXA13, MAGEA6, RP11-471N19.1, OR10D1P, VTI1BP4, RP11-348M3.2, H2BC7, RP11-599B13.9, PSMC1P13,
NMNAT1P2, OR52Q1P, CDA, H3C7, GAPDHP56, SUMO2P2, RP11-656G20.1, REXO1L2P, ALPG, CALHM3, NKAIN3, RP11-263F14.3, CRYGC, CT47A12, ANKRD60, CTC-295J13.3, OR8I1P, H2BC26, FZD10, H2AC4, NOP56P2, FSCB, CPS1, KCNMB2, RP11-560L11.1,
RPL18P13, RP11-350O14.18, HMGB1P47, RP11-460N20.3, RP11-577N1.2, AC087762.1, RNF182, RPS24P17, RPL38P1, RP1-4G17.5, OR51I1, H2BC17, FTLP4, RP1-85D24.1, CCN5, KCNK15, KRT8P27, RP11-113D6.9, HEY1, HOXA10, AC005086.3, COX6CP8, KRT16P5, SKP2, PTMAP4,
OR5M7P, NXPE2, DUX4L52, OR52N5, RP11-307N16.7, RP11-876F14.2, OR2B3, RP13-483F6.2, RP11-162O12.1, MROH4P, LRRC10B, CTD-2054H24.1, IGHVII-26-2, IGHVII-44-2, KRTAP12-2, MLECP1, PGBD4P5, REXO1L5P, RP11-192B18.1, RP11-402P6.6, RP11-468N14.4, SLC25A1P4, ADPRHL1, RP11-419C19.1, OR13C9,
SPINK13, EXTL2P1, POU2AF2, HOXC5, PIEZO1P2, RP11-726G23.2, LY6K, RP11-62G11.1, SFRP2, PTGES, RP11-77B22.1, RP11-12D5.4, VN1R65P, RP1-142F18.2, RP11-757O6.7, AC007326.1, NPY4R, DUX4L33, H2AC14, SLC25A24P1, SSU72P6, LGALS9B, RP11-415I12.2, RP11-812D23.1, OR4N5

Transcription factor: EVX1 (even-skipped homeobox 1)
